Organism: Rattus norvegicus
Source: Alliance of Genome Resources disease annotations
Evidence codes: IEA electronic annotation

Associated genes (1):
- Cxcr2 (C-X-C motif chemokine receptor 2): implicated via orthology, IEA based on CXCR2 (Hsa)

Disease: severe congenital neutropenia 13
A severe congenital neutropenia that is characterized by early-childhood onset of recurrent oral, skin, and respiratory infections associated with peripheral neutropenia that has material basis in homozygous or compound heterozygous mutation in the CXCR2 gene on chromosome 2q35.
Identifier: DOID:0060973
Synonyms: CXCR2-RELATED CONDITION; SCN13; warts, hypogammaglobulinemia, infections, and myelokathexis syndrome 2; WHIMS2; WHIM syndrome 2
Parent terms: is a severe congenital neutropenia; is a autosomal recessive disease
